Organism: Homo sapiens
Source: miEAA, NPInter mature

microRNAs (5):
hsa-miR-1285-3p, hsa-miR-3183, hsa-miR-3199, hsa-miR-612, hsa-miR-661

microRNA set: TMEM220
